# RELA (RELA proto-oncogene, NF-kB subunit) (part 8 of 15)

Organism: Homo sapiens
Source: GTRD 20.06
Method: at least one ChIP-seq meta-cluster of the factor in the promoter, -1000 to +100 bp from the transcription start site

Bound genes, continued:
ENSG00000269012, ENSG00000269019, ENSG00000269025, ENSG00000269026, ENSG00000269032, ENSG00000269037, ENSG00000269038, ENSG00000269054, ENSG00000269082, ENSG00000269095, ENSG00000269107, ENSG00000269110, ENSG00000269118, ENSG00000269139, ENSG00000269145, ENSG00000269148, ENSG00000269151, ENSG00000269153, ENSG00000269154, ENSG00000269172, ENSG00000269179, ENSG00000269181, ENSG00000269188, ENSG00000269236, ENSG00000269237,
ENSG00000269243, ENSG00000269253, ENSG00000269303, ENSG00000269304, ENSG00000269307, ENSG00000269321, ENSG00000269352, ENSG00000269388, ENSG00000269403, ENSG00000269460, ENSG00000269469, ENSG00000269471, ENSG00000269473, ENSG00000269476, ENSG00000269483, ENSG00000269495, ENSG00000269514, ENSG00000269516, ENSG00000269533, ENSG00000269540, ENSG00000269546, ENSG00000269547, ENSG00000269549, ENSG00000269552, ENSG00000269580,
ENSG00000269584, ENSG00000269588, ENSG00000269590, ENSG00000269646, ENSG00000269667, ENSG00000269706, ENSG00000269711, ENSG00000269737, ENSG00000269741, ENSG00000269749, ENSG00000269761, ENSG00000269763, ENSG00000269787, ENSG00000269800, ENSG00000269811, ENSG00000269842, ENSG00000269848, ENSG00000269859, ENSG00000269896, ENSG00000269921, ENSG00000269939, ENSG00000269945, ENSG00000269954, ENSG00000269961, ENSG00000269968,
ENSG00000269998, ENSG00000270024, ENSG00000270069, ENSG00000270084, ENSG00000270090, ENSG00000270132, ENSG00000270136, ENSG00000270149, ENSG00000270160, ENSG00000270177, ENSG00000270189, ENSG00000270202, ENSG00000270209, ENSG00000270228, ENSG00000270234, ENSG00000270244, ENSG00000270249, ENSG00000270252, ENSG00000270255, ENSG00000270269, ENSG00000270273, ENSG00000270282, ENSG00000270287, ENSG00000270296, ENSG00000270299,
ENSG00000270304, ENSG00000270313, ENSG00000270316, ENSG00000270321, ENSG00000270322, ENSG00000270324, ENSG00000270330, ENSG00000270332, ENSG00000270344, ENSG00000270371, ENSG00000270378, ENSG00000270382, ENSG00000270385, ENSG00000270393, ENSG00000270400, ENSG00000270409, ENSG00000270411, ENSG00000270412, ENSG00000270419, ENSG00000270421, ENSG00000270427, ENSG00000270433, ENSG00000270437, ENSG00000270443, ENSG00000270449,
ENSG00000270458, ENSG00000270469, ENSG00000270477, ENSG00000270484, ENSG00000270495, ENSG00000270500, ENSG00000270503, ENSG00000270504, ENSG00000270506, ENSG00000270513, ENSG00000270532, ENSG00000270533, ENSG00000270549, ENSG00000270555, ENSG00000270558, ENSG00000270562, ENSG00000270575, ENSG00000270578, ENSG00000270584, ENSG00000270591, ENSG00000270593, ENSG00000270598, ENSG00000270604, ENSG00000270605, ENSG00000270607,
ENSG00000270610, ENSG00000270614, ENSG00000270620, ENSG00000270623, ENSG00000270666, ENSG00000270670, ENSG00000270673, ENSG00000270679, ENSG00000270681, ENSG00000270688, ENSG00000270689, ENSG00000270690, ENSG00000270694, ENSG00000270695, ENSG00000270699, ENSG00000270701, ENSG00000270705, ENSG00000270706, ENSG00000270708, ENSG00000270711, ENSG00000270713, ENSG00000270714, ENSG00000270719, ENSG00000270727, ENSG00000270728,
ENSG00000270729, ENSG00000270739, ENSG00000270745, ENSG00000270753, ENSG00000270754, ENSG00000270761, ENSG00000270762, ENSG00000270764, ENSG00000270767, ENSG00000270775, ENSG00000270780, ENSG00000270781, ENSG00000270782, ENSG00000270788, ENSG00000270798, ENSG00000270799, ENSG00000270802, ENSG00000270804, ENSG00000270807, ENSG00000270811, ENSG00000270813, ENSG00000270822, ENSG00000270839, ENSG00000270846, ENSG00000270856,
ENSG00000270861, ENSG00000270866, ENSG00000270868, ENSG00000270874, ENSG00000270876, ENSG00000270889, ENSG00000270890, ENSG00000270892, ENSG00000270893, ENSG00000270896, ENSG00000270897, ENSG00000270902, ENSG00000270912, ENSG00000270915, ENSG00000270917, ENSG00000270924, ENSG00000270929, ENSG00000270945, ENSG00000270954, ENSG00000270957, ENSG00000270969, ENSG00000270975, ENSG00000270976, ENSG00000270982, ENSG00000270992,
ENSG00000270997, ENSG00000271002, ENSG00000271013, ENSG00000271014, ENSG00000271022, ENSG00000271027, ENSG00000271040, ENSG00000271049, ENSG00000271064, ENSG00000271071, ENSG00000271086, ENSG00000271099, ENSG00000271100, ENSG00000271109, ENSG00000271114, ENSG00000271115, ENSG00000271119, ENSG00000271128, ENSG00000271129, ENSG00000271136, ENSG00000271137, ENSG00000271138, ENSG00000271150, ENSG00000271159, ENSG00000271163,
ENSG00000271173, ENSG00000271180, ENSG00000271181, ENSG00000271192, ENSG00000271195, ENSG00000271196, ENSG00000271198, ENSG00000271200, ENSG00000271202, ENSG00000271215, ENSG00000271216, ENSG00000271222, ENSG00000271230, ENSG00000271232, ENSG00000271238, ENSG00000271248, ENSG00000271250, ENSG00000271253, ENSG00000271264, ENSG00000271269, ENSG00000271275, ENSG00000271278, ENSG00000271284, ENSG00000271318, ENSG00000271330,
ENSG00000271335, ENSG00000271340, ENSG00000271355, ENSG00000271357, ENSG00000271361, ENSG00000271362, ENSG00000271365, ENSG00000271370, ENSG00000271377, ENSG00000271380, ENSG00000271385, ENSG00000271395, ENSG00000271397, ENSG00000271400, ENSG00000271404, ENSG00000271412, ENSG00000271414, ENSG00000271418, ENSG00000271429, ENSG00000271430, ENSG00000271437, ENSG00000271443, ENSG00000271462, ENSG00000271474, ENSG00000271482,
ENSG00000271483, ENSG00000271486, ENSG00000271490, ENSG00000271495, ENSG00000271500, ENSG00000271509, ENSG00000271525, ENSG00000271526, ENSG00000271536, ENSG00000271538, ENSG00000271544, ENSG00000271547, ENSG00000271560, ENSG00000271576, ENSG00000271578, ENSG00000271581, ENSG00000271587, ENSG00000271598, ENSG00000271600, ENSG00000271606, ENSG00000271616, ENSG00000271621, ENSG00000271625, ENSG00000271631, ENSG00000271656,
ENSG00000271664, ENSG00000271666, ENSG00000271680, ENSG00000271697, ENSG00000271711, ENSG00000271714, ENSG00000271727, ENSG00000271741, ENSG00000271749, ENSG00000271779, ENSG00000271784, ENSG00000271810, ENSG00000271849, ENSG00000271853, ENSG00000271855, ENSG00000271857, ENSG00000271874, ENSG00000271880, ENSG00000271888, ENSG00000271889, ENSG00000271894, ENSG00000271918, ENSG00000271919, ENSG00000271938, ENSG00000271943,
ENSG00000271949, ENSG00000271980, ENSG00000271985, ENSG00000271991, ENSG00000272021, ENSG00000272053, ENSG00000272057, ENSG00000272068, ENSG00000272078, ENSG00000272081, ENSG00000272086, ENSG00000272104, ENSG00000272135, ENSG00000272145, ENSG00000272146, ENSG00000272154, ENSG00000272162, ENSG00000272164, ENSG00000272166, ENSG00000272172, ENSG00000272192, ENSG00000272195, ENSG00000272205, ENSG00000272250, ENSG00000272259,
ENSG00000272269, ENSG00000272273, ENSG00000272274, ENSG00000272277, ENSG00000272281, ENSG00000272282, ENSG00000272297, ENSG00000272298, ENSG00000272319, ENSG00000272346, ENSG00000272356, ENSG00000272374, ENSG00000272381, ENSG00000272383, ENSG00000272384, ENSG00000272400, ENSG00000272407, ENSG00000272410, ENSG00000272436, ENSG00000272438, ENSG00000272442, ENSG00000272446, ENSG00000272459, ENSG00000272476, ENSG00000272502,
ENSG00000272508, ENSG00000272523, ENSG00000272524, ENSG00000272525, ENSG00000272546, ENSG00000272556, ENSG00000272562, ENSG00000272579, ENSG00000272617, ENSG00000272619, ENSG00000272639, ENSG00000272645, ENSG00000272647, ENSG00000272657, ENSG00000272662, ENSG00000272663, ENSG00000272677, ENSG00000272679, ENSG00000272692, ENSG00000272693, ENSG00000272694, ENSG00000272714, ENSG00000272721, ENSG00000272734, ENSG00000272741,
ENSG00000272752, ENSG00000272762, ENSG00000272772, ENSG00000272789, ENSG00000272801, ENSG00000272822, ENSG00000272853, ENSG00000272865, ENSG00000272869, ENSG00000272888, ENSG00000272894, ENSG00000272896, ENSG00000272911, ENSG00000272916, ENSG00000272917, ENSG00000272921, ENSG00000272927, ENSG00000272931, ENSG00000272933, ENSG00000272967, ENSG00000272969, ENSG00000272980, ENSG00000272994, ENSG00000273004, ENSG00000273007,
ENSG00000273015, ENSG00000273025, ENSG00000273046, ENSG00000273047, ENSG00000273049, ENSG00000273062, ENSG00000273066, ENSG00000273084, ENSG00000273088, ENSG00000273106, ENSG00000273112, ENSG00000273129, ENSG00000273137, ENSG00000273151, ENSG00000273154, ENSG00000273155, ENSG00000273167, ENSG00000273171, ENSG00000273179, ENSG00000273184, ENSG00000273189, ENSG00000273217, ENSG00000273249, ENSG00000273252, ENSG00000273257,
ENSG00000273259, ENSG00000273269, ENSG00000273270, ENSG00000273272, ENSG00000273291, ENSG00000273297, ENSG00000273299, ENSG00000273331, ENSG00000273340, ENSG00000273341, ENSG00000273345, ENSG00000273360, ENSG00000273373, ENSG00000273432, ENSG00000273433, ENSG00000273472, ENSG00000273484, ENSG00000273485, ENSG00000273537, ENSG00000273571, ENSG00000273596, ENSG00000273618, ENSG00000273623, ENSG00000273654, ENSG00000273674,
ENSG00000273701, ENSG00000273712, ENSG00000273721, ENSG00000273724, ENSG00000273734, ENSG00000273736, ENSG00000273763, ENSG00000273782, ENSG00000273784, ENSG00000273796, ENSG00000273800, ENSG00000273806, ENSG00000273812, ENSG00000273860, ENSG00000273904, ENSG00000273908, ENSG00000273942, ENSG00000273948, ENSG00000273961, ENSG00000273998, ENSG00000274033, ENSG00000274051, ENSG00000274055, ENSG00000274075, ENSG00000274086,
ENSG00000274114, ENSG00000274116, ENSG00000274121, ENSG00000274150, ENSG00000274154, ENSG00000274173, ENSG00000274225, ENSG00000274230, ENSG00000274235, ENSG00000274259, ENSG00000274265, ENSG00000274269, ENSG00000274293, ENSG00000274310, ENSG00000274322, ENSG00000274347, ENSG00000274353, ENSG00000274356, ENSG00000274381, ENSG00000274396, ENSG00000274397, ENSG00000274430, ENSG00000274468, ENSG00000274491, ENSG00000274500,
ENSG00000274520, ENSG00000274547, ENSG00000274549, ENSG00000274551, ENSG00000274569, ENSG00000274584, ENSG00000274594, ENSG00000274605, ENSG00000274647, ENSG00000274709, ENSG00000274717, ENSG00000274721, ENSG00000274730, ENSG00000274732, ENSG00000274740, ENSG00000274748, ENSG00000274760, ENSG00000274798, ENSG00000274813, ENSG00000274817, ENSG00000274823, ENSG00000274827, ENSG00000274832, ENSG00000274836, ENSG00000274845,
ENSG00000274864, ENSG00000274874, ENSG00000274884, ENSG00000274892, ENSG00000274915, ENSG00000274919, ENSG00000274922, ENSG00000274930, ENSG00000274934, ENSG00000274949, ENSG00000274977, ENSG00000274985, ENSG00000275011, ENSG00000275015, ENSG00000275017, ENSG00000275029, ENSG00000275033, ENSG00000275038, ENSG00000275054, ENSG00000275103, ENSG00000275110, ENSG00000275115, ENSG00000275121, ENSG00000275161, ENSG00000275163,
ENSG00000275198, ENSG00000275201, ENSG00000275234, ENSG00000275239, ENSG00000275254, ENSG00000275294, ENSG00000275307, ENSG00000275320, ENSG00000275339, ENSG00000275348, ENSG00000275361, ENSG00000275372, ENSG00000275381, ENSG00000275386, ENSG00000275395, ENSG00000275406, ENSG00000275414, ENSG00000275419, ENSG00000275437, ENSG00000275461, ENSG00000275468, ENSG00000275502, ENSG00000275508, ENSG00000275527, ENSG00000275550,
ENSG00000275559, ENSG00000275589, ENSG00000275592, ENSG00000275609, ENSG00000275613, ENSG00000275625, ENSG00000275630, ENSG00000275634, ENSG00000275645, ENSG00000275646, ENSG00000275673, ENSG00000275674, ENSG00000275681, ENSG00000275688, ENSG00000275693, ENSG00000275725, ENSG00000275733, ENSG00000275756, ENSG00000275784, ENSG00000275801, ENSG00000275811, ENSG00000275827, ENSG00000275834, ENSG00000275856, ENSG00000275908,
ENSG00000275929, ENSG00000275942, ENSG00000275944, ENSG00000275945, ENSG00000275948, ENSG00000275956, ENSG00000275981, ENSG00000275997, ENSG00000276003, ENSG00000276015, ENSG00000276064, ENSG00000276067, ENSG00000276073, ENSG00000276074, ENSG00000276087, ENSG00000276089, ENSG00000276100, ENSG00000276105, ENSG00000276107, ENSG00000276109, ENSG00000276116, ENSG00000276140, ENSG00000276141, ENSG00000276156, ENSG00000276179,
ENSG00000276185, ENSG00000276189, ENSG00000276206, ENSG00000276208, ENSG00000276210, ENSG00000276214, ENSG00000276233, ENSG00000276302, ENSG00000276309, ENSG00000276332, ENSG00000276375, ENSG00000276385, ENSG00000276386, ENSG00000276388, ENSG00000276413, ENSG00000276418, ENSG00000276426, ENSG00000276427, ENSG00000276431, ENSG00000276470, ENSG00000276490, ENSG00000276494, ENSG00000276496, ENSG00000276514, ENSG00000276528,
ENSG00000276556, ENSG00000276576, ENSG00000276586, ENSG00000276609, ENSG00000276637, ENSG00000276664, ENSG00000276667, ENSG00000276675, ENSG00000276678, ENSG00000276680, ENSG00000276685, ENSG00000276706, ENSG00000276718, ENSG00000276758, ENSG00000276763, ENSG00000276771, ENSG00000276784, ENSG00000276805, ENSG00000276868, ENSG00000276873, ENSG00000276897, ENSG00000276923, ENSG00000276949, ENSG00000276958, ENSG00000276965,
ENSG00000276972, ENSG00000276991, ENSG00000277013, ENSG00000277035, ENSG00000277041, ENSG00000277072, ENSG00000277099, ENSG00000277108, ENSG00000277119, ENSG00000277129, ENSG00000277142, ENSG00000277143, ENSG00000277171, ENSG00000277188, ENSG00000277192, ENSG00000277227, ENSG00000277269, ENSG00000277320, ENSG00000277324, ENSG00000277327, ENSG00000277357, ENSG00000277397, ENSG00000277408, ENSG00000277413, ENSG00000277422,
ENSG00000277427, ENSG00000277444, ENSG00000277447, ENSG00000277460, ENSG00000277465, ENSG00000277466, ENSG00000277469, ENSG00000277479, ENSG00000277486, ENSG00000277496, ENSG00000277498, ENSG00000277500, ENSG00000277502, ENSG00000277511, ENSG00000277524, ENSG00000277544, ENSG00000277553, ENSG00000277563, ENSG00000277572, ENSG00000277583, ENSG00000277598, ENSG00000277599, ENSG00000277602, ENSG00000277611, ENSG00000277653,
ENSG00000277670, ENSG00000277694, ENSG00000277705, ENSG00000277715, ENSG00000277718, ENSG00000277732, ENSG00000277752, ENSG00000277755, ENSG00000277757, ENSG00000277764, ENSG00000277766, ENSG00000277782, ENSG00000277803, ENSG00000277826, ENSG00000277828, ENSG00000277830, ENSG00000277831, ENSG00000277859, ENSG00000277869, ENSG00000277878, ENSG00000277881, ENSG00000277916, ENSG00000277922, ENSG00000277941, ENSG00000277948,
ENSG00000277966, ENSG00000277967, ENSG00000277968, ENSG00000277971, ENSG00000277981, ENSG00000277986, ENSG00000278013, ENSG00000278020, ENSG00000278029, ENSG00000278041, ENSG00000278050, ENSG00000278077, ENSG00000278102, ENSG00000278104, ENSG00000278106, ENSG00000278113, ENSG00000278144, ENSG00000278180, ENSG00000278193, ENSG00000278200, ENSG00000278217, ENSG00000278218, ENSG00000278234, ENSG00000278236, ENSG00000278275,
ENSG00000278324, ENSG00000278330, ENSG00000278334, ENSG00000278342, ENSG00000278382, ENSG00000278388, ENSG00000278400, ENSG00000278404, ENSG00000278406, ENSG00000278410, ENSG00000278421, ENSG00000278451, ENSG00000278454, ENSG00000278480, ENSG00000278498, ENSG00000278513, ENSG00000278531, ENSG00000278582, ENSG00000278587, ENSG00000278621, ENSG00000278643, ENSG00000278665, ENSG00000278667, ENSG00000278678, ENSG00000278681,
ENSG00000278708, ENSG00000278734, ENSG00000278736, ENSG00000278754, ENSG00000278773, ENSG00000278778, ENSG00000278791, ENSG00000278797, ENSG00000278830, ENSG00000278859, ENSG00000278861, ENSG00000278862, ENSG00000278863, ENSG00000278864, ENSG00000278865, ENSG00000278867, ENSG00000278872, ENSG00000278874, ENSG00000278877, ENSG00000278883, ENSG00000278888, ENSG00000278891, ENSG00000278893, ENSG00000278894, ENSG00000278895,
ENSG00000278897, ENSG00000278901, ENSG00000278905, ENSG00000278909, ENSG00000278912, ENSG00000278913, ENSG00000278915, ENSG00000278917, ENSG00000278918, ENSG00000278919, ENSG00000278922, ENSG00000278928, ENSG00000278939, ENSG00000278941, ENSG00000278944, ENSG00000278945, ENSG00000278948, ENSG00000278951, ENSG00000278952, ENSG00000278953, ENSG00000278957, ENSG00000278959, ENSG00000278962, ENSG00000278964, ENSG00000278966,
ENSG00000278969, ENSG00000278972, ENSG00000278973, ENSG00000278977, ENSG00000278980, ENSG00000278982, ENSG00000278983, ENSG00000278985, ENSG00000278986, ENSG00000278987, ENSG00000278990, ENSG00000278992, ENSG00000278993, ENSG00000278995, ENSG00000278998, ENSG00000278999, ENSG00000279005, ENSG00000279007, ENSG00000279009, ENSG00000279010, ENSG00000279011, ENSG00000279013, ENSG00000279014, ENSG00000279019, ENSG00000279021,
ENSG00000279022, ENSG00000279023, ENSG00000279029, ENSG00000279030, ENSG00000279031, ENSG00000279032, ENSG00000279035, ENSG00000279036, ENSG00000279040, ENSG00000279041, ENSG00000279048, ENSG00000279049, ENSG00000279056, ENSG00000279061, ENSG00000279063, ENSG00000279065, ENSG00000279066, ENSG00000279068, ENSG00000279069, ENSG00000279071, ENSG00000279073, ENSG00000279074, ENSG00000279083, ENSG00000279086, ENSG00000279087,
ENSG00000279091, ENSG00000279093, ENSG00000279098, ENSG00000279100, ENSG00000279103, ENSG00000279104, ENSG00000279106, ENSG00000279107, ENSG00000279113, ENSG00000279114, ENSG00000279117, ENSG00000279118, ENSG00000279119, ENSG00000279121, ENSG00000279122, ENSG00000279123, ENSG00000279126, ENSG00000279128, ENSG00000279129, ENSG00000279130, ENSG00000279135, ENSG00000279136, ENSG00000279137, ENSG00000279140, ENSG00000279143,
ENSG00000279144, ENSG00000279148, ENSG00000279152, ENSG00000279153, ENSG00000279154, ENSG00000279155, ENSG00000279160, ENSG00000279161, ENSG00000279162, ENSG00000279164, ENSG00000279166, ENSG00000279172, ENSG00000279174, ENSG00000279176, ENSG00000279179, ENSG00000279180, ENSG00000279181, ENSG00000279183, ENSG00000279187, ENSG00000279193, ENSG00000279198, ENSG00000279199, ENSG00000279200, ENSG00000279202, ENSG00000279204,
ENSG00000279205, ENSG00000279212, ENSG00000279218, ENSG00000279222, ENSG00000279227, ENSG00000279229, ENSG00000279233, ENSG00000279235, ENSG00000279237, ENSG00000279243, ENSG00000279246, ENSG00000279250, ENSG00000279251, ENSG00000279253, ENSG00000279255, ENSG00000279257, ENSG00000279259, ENSG00000279262, ENSG00000279266, ENSG00000279268, ENSG00000279269, ENSG00000279273, ENSG00000279275, ENSG00000279276, ENSG00000279283,
ENSG00000279284, ENSG00000279286, ENSG00000279289, ENSG00000279295, ENSG00000279296, ENSG00000279300, ENSG00000279302, ENSG00000279304, ENSG00000279306, ENSG00000279320, ENSG00000279322, ENSG00000279326, ENSG00000279329, ENSG00000279330, ENSG00000279333, ENSG00000279336, ENSG00000279337, ENSG00000279339, ENSG00000279340, ENSG00000279341, ENSG00000279344, ENSG00000279348, ENSG00000279352, ENSG00000279354, ENSG00000279357,
ENSG00000279362, ENSG00000279363, ENSG00000279368, ENSG00000279369, ENSG00000279372, ENSG00000279374, ENSG00000279376, ENSG00000279378, ENSG00000279379, ENSG00000279382, ENSG00000279387, ENSG00000279388, ENSG00000279391, ENSG00000279392, ENSG00000279393, ENSG00000279394, ENSG00000279396, ENSG00000279397, ENSG00000279398, ENSG00000279401, ENSG00000279407, ENSG00000279409, ENSG00000279410, ENSG00000279411, ENSG00000279412,
ENSG00000279413, ENSG00000279414, ENSG00000279416, ENSG00000279421, ENSG00000279422, ENSG00000279423, ENSG00000279428, ENSG00000279429, ENSG00000279430, ENSG00000279431, ENSG00000279432, ENSG00000279438, ENSG00000279441, ENSG00000279443, ENSG00000279444, ENSG00000279446, ENSG00000279447, ENSG00000279448, ENSG00000279450, ENSG00000279452, ENSG00000279454, ENSG00000279455, ENSG00000279459, ENSG00000279469, ENSG00000279473,
ENSG00000279476, ENSG00000279482, ENSG00000279487, ENSG00000279488, ENSG00000279489, ENSG00000279491, ENSG00000279495, ENSG00000279500, ENSG00000279504, ENSG00000279507, ENSG00000279509, ENSG00000279511, ENSG00000279513, ENSG00000279520, ENSG00000279524, ENSG00000279527, ENSG00000279528, ENSG00000279531, ENSG00000279532, ENSG00000279536, ENSG00000279539, ENSG00000279541, ENSG00000279542, ENSG00000279544, ENSG00000279546,
ENSG00000279557, ENSG00000279559, ENSG00000279562, ENSG00000279569, ENSG00000279576, ENSG00000279579, ENSG00000279581, ENSG00000279584, ENSG00000279586, ENSG00000279587, ENSG00000279588, ENSG00000279590, ENSG00000279591, ENSG00000279593, ENSG00000279595, ENSG00000279598, ENSG00000279599, ENSG00000279600, ENSG00000279601, ENSG00000279602, ENSG00000279605, ENSG00000279606, ENSG00000279609, ENSG00000279610, ENSG00000279613,
ENSG00000279617, ENSG00000279619, ENSG00000279621, ENSG00000279625, ENSG00000279628, ENSG00000279630, ENSG00000279631, ENSG00000279632, ENSG00000279635, ENSG00000279637, ENSG00000279640, ENSG00000279641, ENSG00000279650, ENSG00000279655, ENSG00000279658, ENSG00000279670, ENSG00000279671, ENSG00000279673, ENSG00000279676, ENSG00000279678, ENSG00000279679, ENSG00000279683, ENSG00000279684, ENSG00000279686, ENSG00000279689,
ENSG00000279690, ENSG00000279691, ENSG00000279692, ENSG00000279693, ENSG00000279695, ENSG00000279698, ENSG00000279699, ENSG00000279703, ENSG00000279705, ENSG00000279707, ENSG00000279708, ENSG00000279713, ENSG00000279715, ENSG00000279717, ENSG00000279719, ENSG00000279721, ENSG00000279722, ENSG00000279724, ENSG00000279733, ENSG00000279739, ENSG00000279742, ENSG00000279744, ENSG00000279746, ENSG00000279747, ENSG00000279748,
ENSG00000279752, ENSG00000279753, ENSG00000279755, ENSG00000279757, ENSG00000279764, ENSG00000279766, ENSG00000279767, ENSG00000279774, ENSG00000279775, ENSG00000279781, ENSG00000279785, ENSG00000279786, ENSG00000279789, ENSG00000279790, ENSG00000279791, ENSG00000279796, ENSG00000279799, ENSG00000279805, ENSG00000279807, ENSG00000279809, ENSG00000279811, ENSG00000279813, ENSG00000279814, ENSG00000279815, ENSG00000279817,
ENSG00000279819, ENSG00000279821, ENSG00000279827, ENSG00000279833, ENSG00000279835, ENSG00000279836, ENSG00000279839, ENSG00000279840, ENSG00000279841, ENSG00000279846, ENSG00000279849, ENSG00000279852, ENSG00000279853, ENSG00000279858, ENSG00000279859, ENSG00000279861, ENSG00000279862, ENSG00000279863, ENSG00000279865, ENSG00000279872, ENSG00000279879, ENSG00000279880, ENSG00000279881, ENSG00000279883, ENSG00000279884,
ENSG00000279886, ENSG00000279901, ENSG00000279905, ENSG00000279906, ENSG00000279907, ENSG00000279908, ENSG00000279909, ENSG00000279910, ENSG00000279916, ENSG00000279923, ENSG00000279925, ENSG00000279926, ENSG00000279929, ENSG00000279930, ENSG00000279931, ENSG00000279933, ENSG00000279936, ENSG00000279939, ENSG00000279942, ENSG00000279951, ENSG00000279962, ENSG00000279964, ENSG00000279965, ENSG00000279970, ENSG00000279971,
ENSG00000279977, ENSG00000279979, ENSG00000279981, ENSG00000279982, ENSG00000279983, ENSG00000279985, ENSG00000279986, ENSG00000279988, ENSG00000279992, ENSG00000279993, ENSG00000279995, ENSG00000279996, ENSG00000280003, ENSG00000280014, ENSG00000280016, ENSG00000280017, ENSG00000280020, ENSG00000280022, ENSG00000280024, ENSG00000280032, ENSG00000280035, ENSG00000280040, ENSG00000280041, ENSG00000280042, ENSG00000280043,
ENSG00000280044, ENSG00000280046, ENSG00000280047, ENSG00000280048, ENSG00000280049, ENSG00000280050, ENSG00000280053, ENSG00000280054, ENSG00000280057, ENSG00000280060, ENSG00000280062, ENSG00000280064, ENSG00000280067, ENSG00000280068, ENSG00000280078, ENSG00000280085, ENSG00000280087, ENSG00000280097, ENSG00000280104, ENSG00000280109, ENSG00000280113, ENSG00000280116, ENSG00000280120, ENSG00000280121, ENSG00000280124,
ENSG00000280128, ENSG00000280129, ENSG00000280130, ENSG00000280132, ENSG00000280138, ENSG00000280139, ENSG00000280140, ENSG00000280141, ENSG00000280149, ENSG00000280151, ENSG00000280152, ENSG00000280153, ENSG00000280154, ENSG00000280155, ENSG00000280157, ENSG00000280159, ENSG00000280161, ENSG00000280163, ENSG00000280166, ENSG00000280167, ENSG00000280170, ENSG00000280177, ENSG00000280178, ENSG00000280182, ENSG00000280185,
ENSG00000280186, ENSG00000280187, ENSG00000280193, ENSG00000280194, ENSG00000280200, ENSG00000280202, ENSG00000280211, ENSG00000280214, ENSG00000280216, ENSG00000280217, ENSG00000280219, ENSG00000280220, ENSG00000280221, ENSG00000280222, ENSG00000280225, ENSG00000280232, ENSG00000280233, ENSG00000280234, ENSG00000280239, ENSG00000280240, ENSG00000280241, ENSG00000280242, ENSG00000280247, ENSG00000280251, ENSG00000280254,
ENSG00000280255, ENSG00000280257, ENSG00000280260, ENSG00000280264, ENSG00000280265, ENSG00000280266, ENSG00000280268, ENSG00000280269, ENSG00000280270, ENSG00000280274, ENSG00000280276, ENSG00000280277, ENSG00000280280, ENSG00000280282, ENSG00000280285, ENSG00000280291, ENSG00000280295, ENSG00000280298, ENSG00000280299, ENSG00000280300, ENSG00000280302, ENSG00000280303, ENSG00000280304, ENSG00000280305, ENSG00000280307,
ENSG00000280309, ENSG00000280311, ENSG00000280312, ENSG00000280320, ENSG00000280326, ENSG00000280327, ENSG00000280331, ENSG00000280332, ENSG00000280333, ENSG00000280338, ENSG00000280339, ENSG00000280340, ENSG00000280348, ENSG00000280349, ENSG00000280351, ENSG00000280353, ENSG00000280354, ENSG00000280356, ENSG00000280359, ENSG00000280360, ENSG00000280362, ENSG00000280363, ENSG00000280364, ENSG00000280365, ENSG00000280367,
ENSG00000280369, ENSG00000280377, ENSG00000280385, ENSG00000280390, ENSG00000280398, ENSG00000280399, ENSG00000280400, ENSG00000280401, ENSG00000280404, ENSG00000280405, ENSG00000280406, ENSG00000280407, ENSG00000280414, ENSG00000280417, ENSG00000280420, ENSG00000280422, ENSG00000280426, ENSG00000280429, ENSG00000280431, ENSG00000280440, ENSG00000280444, ENSG00000280446, ENSG00000280453, ENSG00000280454, ENSG00000280530,
ENSG00000280537, ENSG00000280544, ENSG00000280554, ENSG00000280571, ENSG00000280603, ENSG00000280607, ENSG00000280649, ENSG00000280665, ENSG00000280671, ENSG00000280675, ENSG00000280717, ENSG00000280734, ENSG00000280744, ENSG00000280755, ENSG00000280778, ENSG00000280817, ENSG00000280828, ENSG00000280836, ENSG00000280850, ENSG00000280852, ENSG00000280890, ENSG00000280893, ENSG00000280959, ENSG00000280987, ENSG00000280991,
ENSG00000281010, ENSG00000281039, ENSG00000281126, ENSG00000281137, ENSG00000281162, ENSG00000281167, ENSG00000281192, ENSG00000281267, ENSG00000281311, ENSG00000281331, ENSG00000281332, ENSG00000281344, ENSG00000281348, ENSG00000281370, ENSG00000281420, ENSG00000281501, ENSG00000281523, ENSG00000281527, ENSG00000281548, ENSG00000281566, ENSG00000281571, ENSG00000281613, ENSG00000281620, ENSG00000281641, ENSG00000281655,
ENSG00000281656, ENSG00000281674, ENSG00000281676, ENSG00000281741, ENSG00000281760, ENSG00000281769, ENSG00000281772, ENSG00000281808, ENSG00000281855, ENSG00000281880, ENSG00000281881, ENSG00000281883, ENSG00000281896, ENSG00000281937, ENSG00000281938, ENSG00000281941, ENSG00000282024, ENSG00000282034, ENSG00000282097, ENSG00000282100, ENSG00000282199, ENSG00000282218, ENSG00000282278, ENSG00000282300, ENSG00000282327
